Organism: Homo sapiens
Source: ChEA3 tissue library, pancreas
Content: genes co-expressed with the factor in samples of this tissue

Co-expressed genes (300):
EAF1, ZNF518B, ARPP19, KIAA0232, STX3, ZRANB1, PPP4R2, ZNF24, FRS2, CNOT7, USP38, MAPK6, ZNF776, ATMIN, SCAF8, FAM169A, ZNF627, FEM1B, SMAD4, SNX30, ZNF197, CDC42, SMAD5, ZBTB6, ZBTB10,
SMARCE1, MCC, CASTOR2, RAB33B, LEMD3, HAPSTR1, EPC2, CSDE1, MOAP1, SAMTOR, PELI2, CDS2, FBXO21, MACO1, RP11-382A20.3, SUCO, CLGN, HIPK3, CAMK2D, ATXN7L3B, ZSCAN12, BAG5, ARMH4, SLC71A1, ZNF649,
FBXL5, PCDHAC1, TMEM167B, ZNF134, RNF152, UBE3A, UBL3, RAPGEF2, RAD23B, UFM1, ABHD13, ATP2B1, DNAJC3, ZNF329, UBE2D3, SAMD5, UNC119B, RCAN3, DYRK1A, TBC1D9, THUMPD3, GPRASP2, SERINC1, GABARAPL1, TUBA1A,
FHIP2A, ZC3H12C, N4BP2, IFT70A, TMEM167A, SLC30A9, NR1D2, ZDBF2, BLTP3B, LZTFL1, DNAJB14, SPART, MAP2K4, TMED7, MATR3, NAA30, INPP5F, ZNF542P, FBXO33, SELENOI, CAPN7, SIM1, RANBP6, ZFP28, GOLGA5,
SEC24D, BTBD3, RAB39B, RPS6KA3, PTBP2, RNF180, C9orf72, SESN3, JADE1, G3BP2, PRKAR1A, ZNF711, ELMOD2, TMEM200A, IREB2, RAB18, RYBP, SLC25A46, PLEKHM3, PKIA, DYRK2, ZNF510, BPNT2, ZSCAN29, IFT70B,
TMEM170B, MAP9, SIPA1L2, SPOPL, POLR2M, GOLM2, PRDM4, RAB21, ADGRV1, CYLD, PNMA8A, MYO1B, CTNNB1, EIF4B, POLR2B, HNRNPH2, SP4, KLHL11, MAGEL2, DMXL1, PHTF1, TMED2, TENM3, ZSCAN2, DHX40,
NAP1L2, LHFPL4, SARAF, MSANTD4, COG3, HIPK1, RTCB, EPB41L5, WDR37, DOP1A, RFK, PCDHA6, ZNF304, PLEKHF2, RASGEF1B, TSNAX, ECPAS, ZNF35, STX12, ELAPOR2, BCLAF1, WASF3, ANKRD6, PRICKLE2, PP2D1,
CRY1, RNF6, ZKSCAN2, ZFY, MIB1, ANKRD13C, DENND6A, COPB1, TMEM132D, ALPK3, SRSF12, HSPA13, PJA2, ZNF516, SMARCAD1, GPRASP1, SMU1, BRAF, MARCHF7, PCDH17, DYNLT3, CRY2, SELENOP, UBE2J1, METTL14,
TBL1Y, EPM2AIP1, RAB11FIP2, TPST1, ZNF664, NRIP1, KLHDC10, SPATA7, SGMS1, ZNF559, TAF7, TMX4, HLF, PAFAH1B1, FGF14, TP53INP1, DAB1, MAPK8, NRAS, TNKS, PPP1R8, SALL2, SETMAR, E2F6, ATF6,
ZNF418, USP47, ABHD17B, RIMBP3C, IST1, GCNT4, AFTPH, ZNF697, SDC2, RGS22, ZNF140, DDX24, TMEM263, GNS, TLK2, NEU1, RP11-359E7.3, ZNF354C, ZYG11B, PPM1L, KBTBD4, PLPP6, SECISBP2L, ZSCAN23, DYNC1I1,
PNPLA8, ZNF468, ZNF639, LIG4, CPEB4, PGGT1B, DPP8, POLI, ZMYM2, HECTD2, ATXN1L, GDAP1, RTL6, RHOBTB3, RSBN1, PCDHB18P, MTMR6, HMGCLL1, DDX6, RWDD2A, LRIG3, GPRASP3, CHMP1B, PITHD1, ZNF71,
EML1, PGM3, IFT57, SETBP1, RGL1, CCNY, VPS54, MAML3, DACH1, PPM1B, SMARCA5, SPAST, TENT5A, PDIA3, HSP90B1, ZNF614, MORF4L1, NUDT4, PCDHA10, BRAP, MAP3K2, PCDHB15, TULP4, FAM171B, ZNF415

Transcription factor: ZIK1 (zinc finger protein interacting with K protein 1)
